GO term: regulation of epidermal cell differentiation
Species: Sus scrofa
Database: Gene Ontology annotations
Description: Any process that modulates the frequency, rate or extent of epidermal cell differentiation.
Identifier: GO:0045604
Parent terms: is a regulation of epithelial cell differentiation; is a regulation of epidermis development
Regulates: regulates epidermal cell differentiation
Child terms with annotated genes: negative regulation of epidermal cell differentiation (4); positive regulation of epidermal cell differentiation (19); regulation of keratinocyte differentiation (24)
Aspect: biological process
Evidence codes: IBA biological aspect of ancestor

Genes annotated directly (2):
- MAFF (MAF bZIP transcription factor F): involved in, IBA
- MAFG (MAF bZIP transcription factor G): involved in, IBA

Further genes annotated to more specific terms (29):
SGPP1 SHOC2 TRIM16 SFRP4 GDF3 ALOX15B KRT84 NCOA3 MACROH2A2 PKP1 NUMA1 EXTL3 ERRFI1 PRKCH ABCA12 KDF1 DSG1 VDR METTL1 DLL1 MED1 ZDHHC18 SULT2B1 ETV4 OVOL2
FOXC1 OVOL3 DSP ZBED2
